Compounds and their targets, Probes & Drugs
Organism: Homo sapiens
Each line gives the genes, then the name.

CYA (covalent) -> PD137800
CYA (covalent) -> PD137805
CYA (covalent) -> PD137806
CYA (covalent) -> PD137809
CYA (covalent; biochemical pActivity 4.01) -> PD137801
CYA (covalent; biochemical pActivity 4.05) -> PD138219
CYA (covalent; biochemical pActivity 4.23) -> PD138218
CYA (covalent; biochemical pActivity 4.3) -> PD137794
CYA (covalent; biochemical pActivity 4.38) -> PD137807
CYA (covalent; biochemical pActivity 4.41) -> PD137796
CYA (covalent; biochemical pActivity 4.42) -> PD137798
CYA (covalent; biochemical pActivity 4.46) -> PD137810
CYA (covalent; biochemical pActivity 4.56); LEF (cellular pActivity 7.5) -> PD137808
CYA (covalent; biochemical pActivity 4.59) -> PD137811
CYA (covalent; biochemical pActivity 4.78) -> PD137799
CYA (covalent; biochemical pActivity 4.83) -> PD137871
CYA (covalent; biochemical pActivity 4.96) -> PD137804
CYA (covalent; biochemical pActivity 5.03) -> PD137872
CYA (covalent; biochemical pActivity 5.34); LEF (cellular pActivity 7.22) -> PD137803
CYA (covalent; biochemical pActivity 5.43); LEF (cellular pActivity 7.62) -> PD137795
CYA (covalent; biochemical pActivity 5.68); LEF (cellular pActivity 6.98) -> PD137793
CYB5A (substrate) -> Chromium
CYBA (biochemical pActivity 7.08) -> COCHLIOQUINONE B
CYBB (biochemical pActivity 5.29; cellular pActivity 5.68); NOX4 (biochemical pActivity 5.24) -> NOX2-IN-3
CYBB (biochemical pActivity 5.68; cellular pActivity 5.5) -> GSK2795039
CYBB (biochemical pActivity 5.72); NOX4 (biochemical pActivity 5.61) -> NADPH oxidase-IN-1
CYBB (biochemical pActivity 6.24); NOX4 (biochemical pActivity 6.2); NOX1 (biochemical pActivity 5.97) -> ISUZINAXIB
CYBB (cellular pActivity 5.33); NOX4 (cellular pActivity 6.43) -> PD085944
CYBB (cellular pActivity 6.0) -> Phox-I2
CYP11A1 (inhibitor; biochemical pActivity 6.97) -> Opevesostat
CYP11B1 (biochemical pActivity 5.0); TBXAS1 (biochemical pActivity 7.25) -> PD181637
CYP11B1 (biochemical pActivity 5.0); TBXAS1 (biochemical pActivity 8.08); CYP19A1 (biochemical pActivity 5.45) -> PD179565
CYP11B1 (biochemical pActivity 5.11) -> PD179626
CYP11B1 (biochemical pActivity 5.12) -> PD181498
CYP11B1 (biochemical pActivity 5.14) -> PD180540
CYP11B1 (biochemical pActivity 5.14) -> PD180543
CYP11B1 (biochemical pActivity 5.15) -> METYRAPOL
CYP11B1 (biochemical pActivity 5.27) -> PD180544
CYP11B1 (biochemical pActivity 5.32); CYP11B2 (biochemical pActivity 6.56); CYP17A1 (biochemical pActivity 6.22) -> PD181541
CYP11B1 (biochemical pActivity 5.48) -> PD180546
